Organism: Caenorhabditis elegans
Source: Gene Ontology annotations
Aspect: biological process
Evidence codes: IMP mutant phenotype

Genes annotated directly (1):
- egl-3 (Neuroendocrine convertase 2): involved in, IMP PMID:23665919

GO term: arg-arg specific dibasic protein processing
Any protein processing achieved by the cleavage of a peptide bond after two consecutive arginine amino acid residues within a protein.
Identifier: GO:0090474
Parent terms: is a dibasic protein processing
